# Rab11fip4

Organism: Mus musculus
Source: miEAA, NPInter mature

microRNAs (8):
mmu-miR-466c-3p mmu-miR-1187 mmu-miR-483-3p mmu-miR-466b-3p mmu-miR-362-3p mmu-miR-466a-3p mmu-miR-329-3p mmu-miR-466e-3p
